Organism: Homo sapiens
Source: Enrichr library Rummagene transcription factors
Set type: gene sets mined from supplementary tables of open-access papers
Resource: https://rummagene.com/

Genes (28):
ADGRG6, AFF3, CD163, CD200, CYBRD1, DDX3X, DENND3, FAM135B, FRMD8, FRMD8P1, GNL3, GZMK, HP, HPR, KRT33A, MET, MYOCD, NCMAP, NLRP4, NPTXR, PI16, PLCG1, PLPPR4, PPM1M, PRDM6,
SIRAL2, TSPYL2, VANGL2

Set: PMC10363146-41598 2023 38681 MOESM1 ESM.pdf-451-ZNF469 ZNF469
Study: PMC10363146
